MSapapa
Caenorhabditis elegans, Alliance of Genome Resources curated wild-type expression

embryonic cell

Identifier: WBbt:0006239
Parent terms: is a embryonic cell

Genes expressed here (3):
- egl-18 (Putative transcription factor egl-18): (Nematoda Life Stage, in situ reporter) PMID:11532911
- elt-6 (Transcription factor elt-6): (Nematoda Life Stage, in situ reporter) PMID:11532911
- hlh-2 (Helix-loop-helix protein hlh-2): (Nematoda Life Stage, immunohistochemistry) PMID:9187144
